Organism: Canis lupus familiaris
Source: Gene Ontology annotations
Aspect: molecular function
Evidence codes: IEA electronic annotation

Genes annotated directly (1):
- A0A8I3S379: enables, IEA

GO term: nitrate transmembrane transporter activity
Enables the transfer of nitrate ions (NO3-) from one side of a membrane to the other.
Identifier: GO:0015112
Parent terms: is a transmembrane transporter activity
